Gene set: r9 part of parvocellular medial vestibular nucleus
Species: Mus musculus (genes given as human orthologs)
Database: Harmonizome dataset Allen Brain Atlas Adult Mouse Brain Tissue Gene Expression Profiles
Set type: tissue
Association: gene-tissue associations by differential expression of gene across tissues
Measurement: gene expression by in situ hybridization

High expression (884):
CHRNB1, CLEC1A, CNDP2, ZNF827, IFT74, DYTN, IPMK, PAX4, SAT2, ZIC3, XRN1, TMEM192, UPF3A, GPER1, CCDC154, VRTN, SLC35A5, TM2D1, FBXO7, TAAR9, HIF1A, NUS1, LRRC58, PHF6, LASP1,
TAF15, TYW3, KAT5, MICAL2, NUP98, SLC6A16, LEMD3, LHFPL3, PSMF1, FYTTD1, IL12RB1, ABCA9, XPNPEP2, OLIG3, BHMT2, VPS35L, USP29, GHR, FOXO4, BICD1, INTS11, NUDT18, INTS15, COPS7A, MVD,
HELT, STAB2, ANKRD61, CCDC43, USPL1, USP31, FSAF1, WDR70, RRM2B, F11, MFSD2B, PSEN1, IFT22, MPHOSPH8, WFIKKN1, MRPS6, SST, RBPJL, ANGPTL6, TXN, EHD4, ASB2, FOXI2, KLF1, FZR1,
ZNF251, LRRC34, CHM, NDRG2, ZNF846, ETV3, MGRN1, TSC1, SLC23A3, DDX27, TAS2R38, MISO1, GEMIN5, GPBP1L1, ING1, ST8SIA4, RUSF1, HOXB3, JAK3, CDK10, MIER3, P2RX2, DRAXIN, PLIN2, MFAP5,
KDM2A, LIG1, AGR2, HOXB5, LIN52, SNRPA1, TMEM43, CTDP1, FBXO11, MYF5, CWC25, WNT16, MOSPD3, PIGT, CBY2, MED30, TTC34, DNAJC9, RGN, ADAMTSL4, GLIPR2, NUB1, CPN2, ATG14, FAAP20,
SMARCA2, SMIM23, PGAP3, APOA5, CDKN2A, LMOD3, BORCS8, XPO5, PMPCA, DSC2, DHX37, LMX1A, AHSG, TBK1, LEPROT, EMC8, URGCP, MSGN1, ZNHIT6, MYPOP, ZFHX4, STK36, GPX5, PIK3C3, SUPT16H,
RNF103, RACK1, MORN4, DDX17, TM9SF2, DDX11, NMRAL1, FASTKD2, CCDC159, LY6G6C, ADAMTS17, BIVM, FAM174A, ELAVL1, PLK3, CIMIP2B, PKD1L2, A4GALT, CLN8, IGSF23, HMGA1, ZNF704, GJB3, ERO1A, DNTTIP1,
PCDHGB1, TYR, TGFBR3, XIAP, ACP1, MKRN3, HPRT1, HYAL2, PDCD1LG2, PSME3, KLHDC2, CSE1L, KMT2A, C1orf52, CYP4A22, TBX6, HOXA2, CDC42BPB, CSGALNACT2, HYLS1, PEX6, ACBD4, CDH1, TMCO5A, TMEM225,
TRMT10A, ANKRD60, SLC39A11, TMT1A, PLEKHS1, HELB, OLFM4, RMDN3, ZFAND2B, RAB5B, C12orf56, MUL1, RIC8A, ZFTRAF1, PRKAA1, VAT1, HOXC6, TADA3, JAG2, KLHL18, PHKG1, MGAM, CRLS1, NFATC2IP, VGF,
IL21, FAM163A, ZBTB7C, PLAC8, TBC1D5, RPUSD4, SH2D1B, ADSS2, ASAH1, DCUN1D4, MSMO1, CEP164, ADAM7, PEX11B, RNF6, IL15RA, ABCC9, FGL1, RNF168, CACUL1, IGFBP3, MAD1L1, PHGDH, BICC1, SCGN,
KCNA5, DESI2, SRARP, PPP2R3C, WDR89, PGPEP1L, UQCC6, PAIP2, EVL, CHCHD1, C16orf86, POGLUT1, MYBL1, NAA25, DCHS1, ZNF513, EVX1, LGALS4, CHCHD4, SLC27A2, PRSS57, LRRC8E, SIGIRR, PRKAR1A, ARHGEF10L,
INTU, RASGRP3, CD80, FECH, SNCAIP, MRGPRX1, C1orf146, METTL15, SPOCK2, CUL4B, CABP4, PNMA8B, TOR1AIP1, TAS2R46, HAUS1, TINAG, LSP1, ATP13A2, BPIFA3, CCR2, ZNF579, TRAPPC11, SAXO1, TMED3, DYNLT2B,
YWHAG, MPP1, OLR1, LMNB1, NXF1, RAG1, TIE1, SIGLEC9, PAX7, LY6G6D, UAP1, ADAM32, DDX56, SUCNR1, PGCKA1, ZNF329, MAVS, PP2D1, UHMK1, DYNLT3, ZKSCAN1, ITPKB, LCMT2, TARM1, RBBP5,
TAFA5, PDE3B, MAP4K4, MPZ, OTC, PATE2, ART5, IQCH, FAM217A, G6PD, BCHE, PRKDC, TUBB1, DSE, PLEKHG2, PKD1L3, HYKK, PRG3, DNAAF9, PXYLP1, TMEM247, MET, H3C8, FUBP3, CST3,
ATP7A, RNF215, USP22, TCEA3, SNRNP40, SRP54, SMARCAL1, ZBTB35, PIGQ, IPO8, HMX3, LRRC47, GATA1, CMC1, GIGYF1, PBDC1, STX2, OR4K1, CD164L2, ANKRD39, TAF6, MAD2L1, TFE3, LIPI, EPHB3,
KLKB1, MSH6, TMEM69, ALDH1A2, PARN, RLIG1, VSX2, AK3, HOXC5, SSR2, CCDC82, NYNRIN, PAX1, GK, DDX20, MOV10L1, CRISPLD2, LINGO4, OSTC, CA5A, TRIM26, CHEK2, CPVL, NPVF, BBS1,
ABCC8, PHC3, NCOA7, ZNF395, LRRC10, MARCHF10, EXOC6B, CIB4, C6orf118, HEXB, TMC7, TMEM61, TASL, POU3F2, PTPN9, KLHL25, HOXA5, AP2A2, CDC5L, SLC6A13, TLR5, PRLHR, RASGRF1, MAP4K5, KIRREL2,
TTC21B, BPNT2, KARS1, CST7, ZEB1, C10orf71, BATF2, EIF3F, HUS1, SPACA3, NSDHL, IFT52, OAS3, PLEKHM3, MEOX1, PRORP, CISD3, MYBPC3, SPAG9, PRPF3, PIDD1, CCL11, IKZF2, RPL30, PIP5KL1,
TMEM60, CAMTA1, PPP2R1B, KPLCE, PHAX, KCP, UCK1, TNFSF14, RBIS, CATSPER2, HDAC2, NTN3, ACHE, POLR1B, MYLK, ASB15, SLC39A6, MTHFD2L, FANCA, UBA7, GORASP2, NAE1, NDUFA8, DNAJA3, CAPRIN2,
DHRS1, C2CD4A, NKIRAS2, TAGLN2, GPR22, TM4SF4, DRAP1, RPS11, TCIRG1, SLC13A2, UBXN7, B4GALNT2, WDR73, IZUMO1R, SRI, CFAP58, BEND3, RWDD3, PRPS1L1, CREB3L2, CHRNA7, DTD1, SPDYA, TLE6, TRPV1,
STX12, PRSS21, LRCH2, ARMCX5, WDFY3, TNFRSF14, IST1, TRAK2, SIPA1L2, USHBP1, GAN, PREP, SLC8A3, ATP9A, SFR1, ACAT1, USP33, SH2D4A, CTH, CNGB3, CCDC178, PRRC2C, RUVBL1, MAGEE2, RPS16,
TMEM190, AIFM2, TBX3, NDUFS1, APOL6, TLCD3A, EBF3, GAB2, RBMS3, MINAR2, COL2A1, TSSK4, TBATA, SHE, NTRK3, POU5F1, PRSS42P, SLC35G2, COG7, PHOX2A, UQCRFS1, EIF2S2, BLTP1, SLC7A1, TBC1D4,
DFFB, SYNGR4, NXT2, MIS18BP1, KHSRP, USP35, CHID1, TTC33, EIF2AK4, AGTPBP1, FZD6, GALC, GABRR2, NMU, TPD52L2, HEXA, NAXE, G6PC3, AHDC1, SRP68, ETNK1, DAO, MKNK2, PEX11A, EXOSC5,
LOC100505478, ADAD2, DDX46, ZNRF4, TSHB, PGD, GSTM2, RGS17, BCAR1, KRT35, CLTC, GHRH, ERMARD, YWHAZ, TYMP, TMED5, BRSK1, TFEB, MKKS, PNRC2, VEGFD, OSBPL1A, PAFAH1B3, CEP170, HK2,
C11orf58, KIF23, LRRIQ4, RENBP, ZFX, NDUFC1, SNX32, CCDC90B, ZNF341, BCAN, ZW10, TIMM8B, DNAJC27, RYR3, CENPI, SHOC2, ABCB8, KYAT3, DNTTIP2, HELZ, GRB14, ZSCAN30, IFT140, GFUS, SLC24A4,
CLCN2, SMG8, SMAD1, LRR1, SRPRB, TJP3, MB, PCSK4, MSTN, EP300, RAB28, F11R, NACC1, CD3E, DNAJA4, SLX4IP, RSPO1, PPFIBP2, PSMB7, RABEP1, OR10C1, CCT6A, CLPTM1, CAPN3, FADS1,
TAMM41, HAUS6, HCRTR2, TANGO6, SMCO1, GSTO1, SERPINB8, ARHGEF17, ACSL3, TNF, RAB34, ADPRM, DDX49, DCUN1D5, RABGAP1, ADORA3, SLC5A9, CCM2, NOP10, CRPPA, KRT32, OR51F2, ATF4, PACSIN3, MAPK11,
PROX2, RCAN3, PSIP1, HMGB4, HOXB2, EEF1E1, FAM170B, ASB12, ARAP3, ARHGAP12, AURKC, TMEM252, PLEKHN1, OSGIN2, SLC34A1, USP5, STRN3, UBXN10, PRPF38B, ATAD5, GLT1D1, RAD23A, TLR1, FKTN, UBE2U,
PKD2L1, OPTC, BLOC1S4, HMX1, OSMR, MBOAT1, PSMD1, HPS6, LRRC73, PSME2, AP2A1, SOX13, ZSWIM2, LRRC19, CTNNBIP1, EPG5, DPP9, SLIT2, KCNA7, SENP8, HNRNPF, PCLAF, TST, DENND2C, ATP2C2,
SFXN5, PKD2L2, NPFFR2, GPRIN2, TLR8, PADI2, GPSM3, LOC100132146, SEMA5A, SYF2, CD84, RGS10, ERVFRD-1, MGME1, STAT1, PLEKHM2, RPS17, CD40LG, GPATCH2L, TXLNA, RRP15, NPC1L1, BECN1, OR51E1, GREB1L,
SLC35D1, CCAR1, ZNF382, PREPL, COG3, PGRMC1, LTBR, ZNF773, CASP8AP2, NUPR2, ZC3H7B, UBE2Z, ARRB1, PHEX, DUSP23, LIPT2, SLC18A3, USP49, CCL17, LETM2, SERPINB7, COL4A2, IGDCC4, KPNB1, ZNF142,
HOXC4, SUPT3H, COMMD8, DHDDS, AIF1, RTL5, KLHL29, ZNF208, LOC728392, TRIM66, SLC35E3, NSG2, SPINT4, SUCLG1, RHOBTB1, DNAJB14, SRR, KCNJ14, KDM5D, PTDSS1, AFF1, DGCR2, RPRD1B, GFRAL, UVSSA,
TCF25, MINAR1, COG5, DCUN1D3, UBFD1, STIP1, A2M, HDHD2, VCP, BMPR2, HJV, FDPS, CEP68, LRP1B, STK17B, PLEKHO1, SPATA32, ATP6V0E2, CELSR1, FCGBP, ENGASE, NODAL, NPR3, TXLNG, LRRN4,
RNASEL, AGBL1, ZNF503, AHCTF1, TPCN2, ARF5, ADRA2B, GDPD3, ATG16L2, DPEP3, CENPE, C20orf141, KLF6, MDGA1, LOC100129361, TNNT2, SDR16C5, CNTN4, CARTPT, MAPRE3, PKN3, NRL, YTHDC2, GAB1, MAN1B1,
SLC25A40, NUDT11, NRP2, WNT10B, PSMB6, CLASP2, APCS, CCDC38, GALNT12, TMEM35A, CDC42EP4, SYN1, ABCA6, NUDCD1, HCN4, PEPD, HGH1, ANKRD17, NRG3, SH3RF3, UCK2, ACACA, LZTFL1, TSPO, COLEC12,
CFDP1, MAP6D1, CD19, YPEL4, USF1, GSPT2, CLEC4M, TRIP6, BRCA2

Low expression (701):
NONO, IFIT1B, EXOSC7, SSR3, NTMT1, RNASEK, KMT5C, ABRAXAS1, AIRIM, NCBP3, HBS1L, AUP1, EMC3, HOOK2, CPLX4, ST6GAL2, MPG, NCK2, TEX13A, TMBIM6, RAB24, CNOT6L, DHRS11, MRPL36, MELTF,
AMBN, SAV1, NUP88, HSD3B2, MTERF4, KANSL1, VTI1B, NANS, FAM180A, TMC8, PLSCR1, ZSWIM1, C17orf58, MPDU1, CLPS, SQOR, CYP1A2, MRPS16, ALAS1, CDC42EP1, CA4, SDHC, RPUSD1, TAF6L, GAST,
FAM20B, ARHGEF2, REEP3, CILK1, UBE2H, LMBR1, GAMT, WFIKKN2, SNX11, PAFAH1B2, YIPF5, CORT, SNRNP25, MED29, ANXA13, ATP1B1, BCL2L14, CRTC2, LPAR3, TUBG2, CAAP1, RAB27A, NATD1, CNOT10, BROX,
EFCAB5, TRAFD1, FAHD1, TDRD3, SMC5, CCNB1, NABP2, MIOX, PHF23, NUDC, BLK, MYF6, PRKRIP1, NXT1, IGSF3, KPTN, PECR, SPP2, MED27, TMEM168, INCA1, CORO1A, CD86, COMT, COG2,
IGF2BP1, AVPI1, VMA22, SCYL3, ZNF169, HSD17B4, RGMB, AP5M1, TSPYL1, PFDN2, POGLUT2, SGCE, TARS1, MTMR10, SELL, CHMP7, SPRED1, DLG3, LTV1, CARM1, CYP3A5, EDF1, GLB1, ZNF410, GCA,
CCDC77, SKA2, ZNF473, POMGNT1, TENM4, DNAJB11, USP24, CERT1, DPAGT1, ZMYND11, PROC, DEGS2, GATA5, REXO2, FAM178B, TRMT10C, ZNF644, AAR2, FAM110A, VMAC, VILL, PRR12, SIRT3, UNC45A, ATAD1,
ITGAE, MYG1, FBXO45, LPAR4, EIF3B, FERMT1, GPS2, BHLHA15, ARMCX2, PIK3R6, RAB17, RNPEPL1, HNRNPDL, LZTR1, MRPL33, ARSK, MMADHC, EMP3, SH3RF2, BTBD6, MEPCE, PUM3, ZFP42, SUGP2, METTL8,
F2RL1, GRIK4, ARMC7, RSU1, STIM1, NLRX1, ABHD16A, MRPS17, STAT6, COMMD3, HRAS, RETSAT, HOMER2, FNDC7, PDC, C11orf24, WAC, KRIT1, MRPL12, SLFN5, STAMBP, GSX2, PARVG, SCLY, STK4,
SPATS2, RTP4, APPBP2, RABEPK, RHPN1, PRPF19, UBL7, RPS15, DDX39B, TSC2, NCSTN, MAGEH1, RRP7A, TRIR, RPL11, MMP12, DERL1, PDZK1IP1, ZNF717, EMCN, HARS2, OR1B1, SLC15A2, CMKLR2, TGM4,
WASHC3, COX7A2, VPS45, TMCC3, TMEM174, AKAP10, GLE1, FERMT2, AGPAT1, DIS3L2, MCPH1, MPRIP, KCNK10, MRPS31, PKM, TBC1D32, DDX24, C1orf54, GNL3, HSF5, MAST3, RITA1, RNF180, INPP1, TLCD4,
MDFI, RNF122, PHF14, FLCN, MICAL2, AKAP14, ECT2, SENP3, ACP2, PNRC1, TBC1D10B, CXCL17, DHX30, TRAM1L1, TMEM161B, ZNF287, BTG2, ERP44, UPB1, SERPINA1, TMCO6, FKBP3, CCNG1, ATG10, DOLPP1,
HINFP, COQ10B, EPM2AIP1, LAP3, PAPOLG, RIOK2, EIF3I, CST9L, CHSY1, LZIC, GAL3ST1, ARCN1, SNRNP70, DCTN5, CNNM4, ERC2, VPS52, METAP2, EEF1G, WDR5, SPTLC1, TBC1D22A, CCAR2, KDM5B, RANBP9,
YJU2, DYNC1LI1, FHIP2B, ZFAND6, EPHA5, C14orf39, CDC42EP2, PIR, ELL, SENP6, RMP64, MAT2B, NLE1, CTSA, MCOLN2, ABHD17C, SAP130, YIPF4, XXYLT1, DYNLT4, MTIF2, ZFYVE1, PUM1, SUCO, DCDC2,
DARS2, PHPT1, MAU2, IPO11, KCNE4, GMEB1, SSX2IP, RPL13, FANCI, CSTF3, ACOXL, LUC7L, RASSF9, DNAH2, TYROBP, EPS8L2, ZBTB33, R3HDM2, RNF208, ISCA1, NDUFAF3, UBE2M, LDHC, PIGN, GTF2F2,
ACTG1, CHD1, GNB1, NOL9, THOC1, BORCS7, TREML1, SLC38A7, PLA2G1B, KATNAL1, WBP1, WDR55, SFSWAP, POC1A, CHRNB2, TAOK1, KIAA1191, ZNF623, UBE4A, DENND1A, SPEF1, BNIP2, SRRT, PLA2G2E, KRAS,
DAP3, NME7, SARM1, RHOU, DCAKD, FKBP1A, CBX2, AAMP, NAGPA, TSSK2, PROKR1, FGF21, HYAL1, USP21, LSM14A, XCR1, RBM8A, TRAM1, AREG, GPR34, PRKCZ, F2, GIN1, B3GNT3, KMT5B,
LEFTY1, SYS1, PAN3, C10orf53, SLC50A1, NEK2, CCDC32, TSPAN9, KLF15, PLPP5, AGXT, GNL2, XAB2, DOK3, SAA1, PHF12, CCDC59, RMND1, KAT2A, PSMA1, TM9SF1, LOXL3, CLCA1, SP110, STRIP1,
NUDT3, ENOX1, ISL2, RNF133, METAP1D, HINT3, ACAA2, MRPS23, SLC16A9, ERICH6B, IFRD2, RNF141, DENND1C, GRHL1, MSRB1, GPN2, PEX5, HABP2, PHAF1, SHMT1, UQCRC2, RPE, RNF8, CCDC171, TBC1D13,
ALG3, SLC30A8, NPEPPS, SIKE1, TMT1B, SBNO2, DNAJC15, SAP18, EAF2, ANKRD23, FAM241B, ADAT2, GNMT, PEX3, CIMAP2, FANCE, RNF185, SUPT4H1, LRRK2, NUP42, PLA2G15, DNAJC4, SMG5, NPC2, RMI1,
MZB1, API5, SNTG2, LMCD1, MLYCD, DGKK, TMPRSS11E, CXXC1, MPLKIP, LEMD2, N4BP2L2, ESM1, GDF6, HACL2, CREB3, APOA4, AZGP1, APIP, GYPC, NME3, KCNK16, ZNF22, PGLYRP1, WNK2, STK40,
LRRC56, PLCL2, EIF2S1, LRRC57, HOOK1, RBM11, THOC3, NAB1, CCDC198, AKAP1, KDM3A, SH3GL2, QPCT, IQGAP3, CHCHD6, ZNF346, C6orf47, SYTL4, AMZ2, NDUFS4, RNASE12, DLGAP4, SCP2, PROZ, FMO1,
AGPAT5, PSMD4, RILPL2, OSBP, MAP3K13, PLIN5, RHOBTB2, ARMCX1, CLSTN3, CATSPERG, TERB2, VPS26A, SNRNP35, MPO, SELENOW, EIF2AK1, PPAT, CUL2, BCL2L13, RNF43, ELP2, BCO1, LLGL2, ARV1, NUSAP1,
ANAPC1, PHKA2, BTF3L4, TUBGCP5, ZSCAN20, ELOVL3, KDM4B, SASS6, C6orf62, HSD17B13, CPLANE2, TMEM132A, IDO2, RP1L1, UBL5, IL1R2, GP1BA, MICOS13, BUB1, TBCK, JADE1, ISG20, EDARADD, TCP1, RNFT1,
P4HA2, SERPINB4, C15orf40, LYRM2, UCP2, SPATA2L, ERLEC1, PLA2G4E, MISP, EGFL7, CDK5R2, PARP2, TAGAP, RPL22, USP46, MYPN, METTL25B, PLEC, TIA1, LOX, WDR26, NDUFB9, RTN4, USP51, CKAP2,
ABHD13, LITAF, DTX2, SLC35F6, SIGLECL1, FAM167B, SYPL2, CSNK2A1, HPS1, TIPIN, PLEKHO2, GBP7, FCHO2, PABIR1, ETV2, FBXO32, BOD1, GNL1, CHCHD5, DNAJC10, TNNI3, ERGIC1, UPP2, MYO5C, OVCH2,
MRPL55, USE1, CD40, EIF5A, FBP2, RPAP2, UPK3B, AGER, PAH, MEGF6, NECAP2, CD99L2, COMMD7, ZNF32, NUDT9, ATG13, RLBP1, SNX24, TTLL8, BCL2L10, PTRH1, HK1, SACK1G, EPN2, TRPT1,
EXOC3, ADIPOQ, ZMAT5, CD5, SLITRK5, AMMECR1L, MINDY3, FLAD1, DHX33, SMIM24, SRSF6, HSF1, RNPC3, SVBP, BZW1, LTF, SLC1A5, ARL16, RGS7BP, MRPL1, CYBB, WDR48, CCL21, HSPH1, U2AF2,
BSPRY, CCDC110, PHB2, CARS1, TERF1, KTI12, NSF, SERBP1, CRIPTO, KANSL1L, SLC17A9, NUDT1, SH3YL1, EIF4ENIF1, ASPNAT, CCN4, NUCKS1, GPS1, LRRC42, RNASE4, XPO1, GRAMD1A, BBS4, FETUB, NEMP2,
NCKAP5
